HNF1A (HNF1 homeobox A)
Homo sapiens, ChEA3 tissue library, other lower GI

Content: genes co-expressed with the factor in samples of this tissue

Co-expressed genes (300):
ESPN SLC39A5 CDHR5 NHERF1 MYH14 IL22RA1 PLEKHG6 GATA5 HNF4A CDX2 CAMSAP3 USH1C DOK4 AC009014.3 MYO7B MAPK13 ACSS1 GATA6 CGN AC007325.2 ISX AMN PLEKHA6 TMT1B PTK2B
INAVA ST14 PKLR VILL FGFR3 VIL1 DHRS11 EPHX2 LRP5 LMTK1 MISP KLC4 B3GNT3 SIPA1L3 PTPRF REEP6 DDC MMP15 SLC9A3 EFNA2 XPNPEP2 CHP2 CEBPA CDK18 GPD1
UNC5CL FOXA3 ERBB2 CORO2A FGFR4 DGAT1 PLCB3 ARHGAP27 ANO9 ANPEP SLC6A20 CYP2S1 LGALS2 NEURL1 PRDM16 SLC7A7 OGDH TMEM150B TMEM164 CRYBA2 GNA11 CARD10 TNFRSF14 CDHR2 MST1
AKAP1 UCN3 SRC SACK1E ACO2 PRAG1 PRXL2B SCARB1 STARD10 ABR CRYL1 FBXO2 C1orf115 SACK1G SLC22A23 SLC6A19 EPS8L3 ARHGEF16 RXRA ERBB3 FOXP4 GPR35 MOGAT2 MLXIPL KCNK5
ABCC6 SEMA4G PDZD7 HKDC1 LGALS4 URAD CYP27A1 EXOC3 GUCD1 CIB2 NOL4L RPS6KA1 WNK2 TMEM45B IL17RE SMIM24 MTMR11 MUC13 TJP2 NR1I2 MYO15B NHSL3 MYRF IGSF9 EPS8L2
REG4 MYO1A SLC6A7 FN3K MYO18A MNX1 SOWAHA RFLNA C1orf116 PGPEP1 PRR15L GOLT1A MAST3 PCK2 ATOH1 PLEKHA7 CHST13 LRATD1 C2orf72 CAMK2N1 NEUROG3 TMPRSS2 PHRF1 ACVR1B KHK
RAP1GAP SYNPO MYO1D AOC1 MGAT4B NPC1L1 PRAP1 ENPP7 EPN1 APOA1 GSTA1 RAB17 NHSL1 PITX2 PRKCZ CRACD HEPH EPPK1 TPRG1L DNASE1 ARHGEF10L ALS2CL PLAGL2 SCT CREB3L3
SFXN3 TFF3 ERICH4 PPARA TRIM14 PBLD SCAMP5 FEV FCGRT NDRG1 VIPR1 PHETA1 MUC17 ZFPM1 MARVELD3 EVPL PRODH SERPINA1 DGKQ HEBP1 SLC5A9 ITPKA VSTM2B DUSP16 GSTM3P1
HMX3 GRAMD4 CAMK2G CELF3 CLDN2 ACOX2 MEP1A CHRM4 PIK3C2B GPRIN2 ESPL1 ALDH18A1 MYORG MINK1 ADAP1 SMPD3 ZNF511-PRAP1 NAGS TPSG1 PLXNA2 RBP2 OSBP2 GPA33 TLE3 CELP
NEUROD1 FOXA1 PRSS8 MICALL2 RENBP GLTPD2 IGSF3 HADH TMEM176A MYO7A AMDHD2 INSM1 P2RX1 TMEM82 TTC22 PRKCD FBP1 GATA4 HECTD3 CCL25 MAP3K11 STK11 SLCO2B1 LMTK3 HCN3
ANKS4B SLC27A2 ITPR3 REPIN1 BTNL8 CHAT CES2 SLC28A1 DCAF11 PLEKHS1 EXOC3L4 CMIP S100A14 GPR142 TMEM253 ANXA13 SMLR1 KRT8 B3GNT8 ATP1A1 GFRA3 ACY3 ANKRD9 CERK BTNL3
PEPD HPN OTC DGKZ FMO1 ITPK1 KBTBD11 NKX2-3 CIDEB SH3RF2 ARID3A TKFC EFHD2 KIF1C RNF224 MAMDC4 CALM3 STX3 CDC42EP5 AQP7 AGT RAPGEFL1 FA2H CLRN3 SUCLG2
